Organism: Homo sapiens
Source: Gene Ontology annotations
Aspect: cellular component
Evidence codes: IBA biological aspect of ancestor; IDA direct assay; IEA electronic annotation; IPI physical interaction; NAS non-traceable author statement; TAS traceable author statement

Genes annotated directly (14):
- BIRC2 (baculoviral IAP repeat containing 2): part of, NAS PMID:15861135; NAS PMID:36179048
- BIRC3 (baculoviral IAP repeat containing 3): part of, NAS PMID:15861135; NAS PMID:36179048
- LTA (lymphotoxin alpha): part of, NAS PMID:21081755; IPI PMID:24248355; IPI PMID:8387891; IPI PMID:9462508
- LTB (lymphotoxin beta): part of, IPI PMID:24248355
- LTBR (lymphotoxin beta receptor): part of, IPI PMID:24248355; IPI PMID:25087510; IEA
- RIPK1 (receptor interacting serine/threonine kinase 1): part of, NAS PMID:36179048
- TNF: part of, NAS PMID:15861135; NAS PMID:36179048
- TNFRSF14 (TNF receptor superfamily member 14): part of, IPI PMID:34709351; IPI PMID:9462508; IEA
- TNFRSF1A (TNF receptor superfamily member 1A): part of, TAS (part of membrane) PMID:24966471; NAS PMID:36179048; IPI PMID:8387891
- TNFRSF1B (TNF receptor superfamily member 1B): part of, NAS PMID:15861135; NAS PMID:21081755; TAS (part of membrane) PMID:24966471
- TNFSF14 (TNF superfamily member 14): part of, IPI PMID:25087510; IPI PMID:34709351
- TRADD (TNFRSF1A associated via death domain): part of, IDA PMID:23429285; NAS PMID:36179048; IBA
- TRAF2 (TNF receptor associated factor 2): part of, NAS PMID:15861135; IDA PMID:23429285; NAS PMID:36179048
- TRAF5 (TNF receptor associated factor 5): part of, NAS PMID:36179048

GO term: tumor necrosis factor receptor superfamily complex
A receptor complex that contains one or more members of the tumor necrosis factor (TNF) receptor superfamily.
Identifier: GO:0002947
Parent terms: is a signaling receptor complex
